# ARBACLOFEN

Organism: Homo sapiens
Source: DGIdb

Targets (4):
- GABBR1 (gamma-aminobutyric acid type B receptor subunit 1): agonist; ChEMBL, TdgClinicalTrial
- CYP2C19 (cytochrome P450 family 2 subfamily C member 19): DTC
- CYP2D6 (cytochrome P450 family 2 subfamily D member 6 (gene/pseudogene)): DTC
- GABBR2 (gamma-aminobutyric acid type B receptor subunit 2): agonist; ChEMBL, TdgClinicalTrial
